# hereditary spastic paraplegia 23

Organism: Danio rerio
Source: Alliance of Genome Resources disease annotations
Evidence codes: IEA electronic annotation

A hereditary spastic paraplegia that has material basis in variation in the chromosome region 1q24-q32.

Associated genes (1):
- dstyk (dual serine/threonine and tyrosine protein kinase): implicated via orthology, IEA based on DSTYK (Hsa)

Identifier: DOID:0110774
Synonyms: Abdallat Davis Farrage syndrome; Abdallat syndrome; Lison syndrome; spastic paraparesis, vitiligo, premature graying, characteristic facies; Spastic paraparesis-vitiligo-premature graying-characteristic facies syndrome; spastic paraplegia 23
Parent terms: is a autosomal recessive disease; is a vitiligo; is a hereditary spastic paraplegia; is a Facies
